Set: Spastic paraplegia type 2 ORPHA:99015
Species: Homo sapiens
Database: Enrichr library Orphanet Augmented 2021
Set type: genes associated with a disease
Resource: http://www.orphadata.org/

Genes (101):
ADCY8, ADCYAP1R1, ADGRB3, ADGRL3, ANK2, AQP4, ASTN1, ATP1A2, ATP1B2, BRINP1, C11orf87, CACNG7, CADM2, CADM3, CADPS, CLVS2, CNTFR, CNTN2, CSRNP3, CTNND2, DCLK1, DIPK1C, DLG2, EDNRB, FABP7,
FAIM2, GABRG1, GALNT17, GAP43, GPM6B, GPRC5B, GRIA2, GRIA4, GRID2, GRIK3, GRIN2A, GRM3, IGSF11, IGSF21, KCNIP1, KCNJ10, KCNJ9, LGI4, LINGO1, LRFN5, LRRC3B, LRRTM1, LRRTM3, LSAMP, MAPK4,
MEGF10, MMD2, NACAD, NCAN, NFASC, NKAIN4, NLGN1, NLGN4X, NRXN1, NTM, NTRK2, OPCML, PHYHIP, PHYHIPL, PLP1, PLPPR4, PMP2, PSD2, PTN, PTPN5, PTPRD, PTPRZ1, RBFOX1, RIT2, SEMA6A,
SHISA6, SLC35F1, SLC6A1, SLCO1C1, SLITRK1, SLITRK2, SORBS1, SORCS1, SOX10, SPARCL1, ST8SIA3, STMN2, SYNDIG1, SYNPR, TAFA5, TCEAL2, TCEAL5, TCEAL6, TCEAL7, TMEM132B, TMEM132C, TMEM151B, TRIL, VSTM2B, ZNF423,
ZNF536
